Organism: Homo sapiens
Source: Probes & Drugs

Targets (16):
- GABRA5 (gamma-aminobutyric acid type A receptor subunit alpha5): biochemical pActivity 7.28
- GABRQ (gamma-aminobutyric acid type A receptor subunit theta): biochemical pActivity 7.28
- GABRG2 (gamma-aminobutyric acid type A receptor subunit gamma2): biochemical pActivity 7.28
- GABRA6 (gamma-aminobutyric acid type A receptor subunit alpha6): biochemical pActivity 7.28
- GABRB3 (gamma-aminobutyric acid type A receptor subunit beta3): biochemical pActivity 7.28
- GABRD (gamma-aminobutyric acid type A receptor subunit delta): biochemical pActivity 7.28
- GABRE (gamma-aminobutyric acid type A receptor subunit epsilon): biochemical pActivity 7.28
- GABRA4 (gamma-aminobutyric acid type A receptor subunit alpha4): biochemical pActivity 7.28
- GABRA2 (gamma-aminobutyric acid type A receptor subunit alpha2): biochemical pActivity 7.28
- GABRG1 (gamma-aminobutyric acid type A receptor subunit gamma1): biochemical pActivity 7.28
- GABRB1 (gamma-aminobutyric acid type A receptor subunit beta1): biochemical pActivity 7.28
- GABRP (gamma-aminobutyric acid type A receptor subunit pi): biochemical pActivity 7.28
- GABRA1 (gamma-aminobutyric acid type A receptor subunit alpha1): biochemical pActivity 7.28
- GABRB2 (gamma-aminobutyric acid type A receptor subunit beta2): biochemical pActivity 7.28
- GABRA3 (gamma-aminobutyric acid type A receptor subunit alpha3): biochemical pActivity 7.28
- GABRG3 (gamma-aminobutyric acid type A receptor subunit gamma3): biochemical pActivity 7.28

Compound: PD091761
